Joubert syndrome 7
Rattus norvegicus, Alliance of Genome Resources disease annotations

A Joubert syndrome that has material basis in mutation in the RPGRIP1L gene on chromosome 16q12.2.

Identifier: DOID:0111002
Synonyms: JBTS7
Parent terms: is a Joubert syndrome; is a intellectual disability; is a ocular motility disease; is a cystic kidney disease; is a Ataxia
Evidence codes: IEA electronic annotation

Associated genes (1):
- Rpgrip1l (Rpgrip1-like): implicated via orthology, IEA based on RPGRIP1L (Hsa), Rpgrip1l (Mmu)
